copper ion import
Dictyostelium discoideum, Gene Ontology annotations

The directed movement of copper ions into a cell or organelle.

Identifier: GO:0015677
Synonyms: copper ion uptake
Parent terms: is a copper ion transport
Aspect: biological process
Evidence codes: IBA biological aspect of ancestor

Genes annotated directly (3):
- DDB_G0270186 (hypothetical protein): involved in, IBA
- DDB_G0285545 (hypothetical protein): involved in, IBA
- p80 (endosomal membrane protein): involved in, IBA
